Organism: Homo sapiens
Source: Harmonizome dataset GAD Gene-Disease Associations
Set type: disease
Association: gene-disease associations curated from genetic association studies
Measurement: genetic association by data aggregation from genome-wide association and other genetic association studies

Genes (139):
- MICA (MHC class I polypeptide-related sequence A)
- PON1 (paraoxonase 1)
- SLC19A1 (solute carrier family 19 member 1)
- CHDH (choline dehydrogenase)
- PAX7 (paired box 7)
- MAT2B (methionine adenosyltransferase 2 non-catalytic beta subunit)
- EVC2 (EvC ciliary complex subunit 2)
- MORN5 (MORN repeat containing 5)
- PAX6 (paired box 6)
- BMP2 (bone morphogenetic protein 2)
- RARA (retinoic acid receptor alpha)
- GDF6 (growth differentiation factor 6)
- NPPB (natriuretic peptide B)
- TYMS (thymidylate synthetase)
- HIC1 (HIC ZBTB transcriptional repressor 1)
- GABBR2 (gamma-aminobutyric acid type B receptor subunit 2)
- CRMP1 (collapsin response mediator protein 1)
- OR1N2 (olfactory receptor family 1 subfamily N member 2)
- SKI (SKI proto-oncogene)
- NAT1 (N-acetyltransferase 1)
- DMGDH (dimethylglycine dehydrogenase)
- COL2A1 (collagen type II alpha 1 chain)
- HEMGN (hemogen)
- TIMP3 (TIMP metallopeptidase inhibitor 3)
- EDN1 (endothelin 1)
- FLNB (filamin B)
- BHMT2 (betaine--homocysteine S-methyltransferase 2)
- FOLR3 (folate receptor gamma)
- TGFB3 (transforming growth factor beta 3)
- FOLH1 (folate hydrolase 1)
- MTHFD2 (methylenetetrahydrofolate dehydrogenase (NADP+ dependent) 2, methenyltetrahydrofolate cyclohydrolase)
- TBX10 (T-box transcription factor 10)
- MTRR (5-methyltetrahydrofolate-homocysteine methyltransferase reductase)
- MVB12B (multivesicular body subunit 12B)
- STK32B (serine/threonine kinase 32B)
- PCYT1A (phosphate cytidylyltransferase 1A, choline)
- MAT2A (methionine adenosyltransferase 2A)
- SH2D3C (SH2 domain containing 3C)
- TP63 (tumor protein p63)
- LHX8 (LIM homeobox 8)
- OFC1 (orofacial cleft 1)
- TBX22 (T-box transcription factor 22)
- SLC25A25 (solute carrier family 25 member 25)
- PEMT (phosphatidylethanolamine N-methyltransferase)
- MMP3 (matrix metallopeptidase 3)
- SHMT1 (serine hydroxymethyltransferase 1)
- WNT3 (Wnt family member 3)
- SUSD1 (sushi domain containing 1)
- ZNF618 (zinc finger protein 618)
- OR1K1 (olfactory receptor family 1 subfamily K member 1)
- SPRY2 (sprouty RTK signaling antagonist 2)
- FTCD (formimidoyltransferase cyclodeaminase)
- ZNF385B (zinc finger protein 385B)
- TGFA (transforming growth factor alpha)
- FOLR1 (folate receptor alpha)
- GSTT1 (glutathione S-transferase theta 1)
- C9orf43 (chromosome 9 open reading frame 43)
- TGFB1 (transforming growth factor beta 1)
- SUMO1 (small ubiquitin like modifier 1)
- ALDH1L1 (aldehyde dehydrogenase 1 family member L1)
- LMX1B (LIM homeobox transcription factor 1 beta)
- MYH9 (myosin heavy chain 9)
- TRMO (tRNA methyltransferase O)
- TMEFF1 (transmembrane protein with EGF like and two follistatin like domains 1)
- EVC (EvC ciliary complex subunit 1)
- CLPTM1 (CLPTM1 regulator of GABA type A receptor forward trafficking)
- NECTIN2 (nectin cell adhesion molecule 2)
- JAG2 (jagged canonical Notch ligand 2)
- MMP9 (matrix metallopeptidase 9)
- GNMT (glycine N-methyltransferase)
- LINC00474 (long independently transcribed non-coding RNA 474)
- MTHFS (methenyltetrahydrofolate synthetase)
- SHMT2 (serine hydroxymethyltransferase 2)
- ASL (argininosuccinate lyase)
- DENND1A (DENN domain containing 1A)
- PAX9 (paired box 9)
- MAFB (MAF bZIP transcription factor B)
- CRISPLD2 (cysteine rich secretory protein LCCL domain containing 2)
- NR4A3 (nuclear receptor subfamily 4 group A member 3)
- SNAP91 (synaptosome associated protein 91)
- PAX3 (paired box 3)
- MMP25 (matrix metallopeptidase 25)
- COL11A2 (collagen type XI alpha 2 chain)
- CDH1 (cadherin 1)
- MTR (5-methyltetrahydrofolate-homocysteine methyltransferase)
- PTCH1 (patched 1)
- GOLGA1 (golgin A1)
- CHKA (choline kinase alpha)
- CBS (cystathionine beta-synthase)
- NR6A1 (nuclear receptor subfamily 6 group A member 1)
- ABCA4 (ATP binding cassette subfamily A member 4)
- MMP13 (matrix metallopeptidase 13)
- MMP2 (matrix metallopeptidase 2)
- RPL12 (ribosomal protein L12)
- PRSS35 (serine protease 35)
- FGF2 (fibroblast growth factor 2)
- COL11A1 (collagen type XI alpha 1 chain)
- MYH14 (myosin heavy chain 14)
- SNX30 (sorting nexin family member 30)
- HSDL2 (hydroxysteroid dehydrogenase like 2)
- TNC (tenascin C)
- PBX3 (PBX homeobox 3)
- MAPKAP1 (MAPK associated protein 1)
- BHMT (betaine--homocysteine S-methyltransferase)
- BMP4 (bone morphogenetic protein 4)
- STOM (stomatin)
- SDC2 (syndecan 2)
- TCN2 (transcobalamin 2)
- AHCY (adenosylhomocysteinase)
- WNT9B (Wnt family member 9B)
- FOXE1 (forkhead box E1)
- NAT2 (N-acetyltransferase 2)
- CTH (cystathionine gamma-lyase)
- MSX2 (msh homeobox 2)
- MTHFR (methylenetetrahydrofolate reductase)
- MAT1A (methionine adenosyltransferase 1A)
- TIMP2 (TIMP metallopeptidase inhibitor 2)
- PRR20A (proline rich 20A)
- TTLL11 (tubulin tyrosine ligase like 11)
- CRB2 (crumbs cell polarity complex component 2)
- TBC1D2 (TBC1 domain family member 2)
- NECTIN1 (nectin cell adhesion molecule 1)
- IRF6 (interferon regulatory factor 6)
- STX18 (syntaxin 18)
- ASS1 (argininosuccinate synthase 1)
- BCL3 (BCL3 transcription coactivator)
- GABRB3 (gamma-aminobutyric acid type A receptor subunit beta3)
- FGFR1 (fibroblast growth factor receptor 1)
- FGF10 (fibroblast growth factor 10)
- FGF1 (fibroblast growth factor 1)
- PAPPA (pappalysin 1)
- CYP1A1 (cytochrome P450 family 1 subfamily A member 1)
- DHFR (dihydrofolate reductase)
- WHRN (whirlin)
- FN1 (fibronectin 1)
- FOLR2 (folate receptor beta)
- MTHFD1 (methylenetetrahydrofolate dehydrogenase, cyclohydrolase and formyltetrahydrofolate synthetase 1)
- SLC25A13 (solute carrier family 25 member 13)
- MSX1 (msh homeobox 1)

Set: cleft lip; cleft palate
disease cluster belonging to disease group developmental (Genetic Association Database)
